Organism: Bos taurus
Source: Gene Ontology annotations
Aspect: biological process
Evidence codes: IEA electronic annotation

Genes annotated directly (1):
- SLC39A8 (solute carrier family 39 member 8): involved in, IEA

GO term: iron ion import across plasma membrane
The directed movement of iron ions from outside of a cell, across the plasma membrane and into the cytosol.
Identifier: GO:0098711
Synonyms: iron ion import into cell
Parent terms: is a iron import into cell; is a iron ion transmembrane transport; is a inorganic cation import across plasma membrane
